# protein phosphatase type 2A complex

Organism: Dictyostelium discoideum
Source: Gene Ontology annotations
Aspect: cellular component
Evidence codes: IBA biological aspect of ancestor; IDA direct assay; IEA electronic annotation; IPI physical interaction

A protein complex that has protein serine/threonine phosphatase activity that is polycation-stimulated (PCS), being directly stimulated by protamine, polylysine, or histone H1; it constitutes a subclass of several enzymes activated by different histones and polylysine, and consists of catalytic, scaffolding, and regulatory subunits. The catalytic and scaffolding subunits form the core enzyme, and the holoenzyme also includes the regulatory subunit.

Genes annotated directly (8):
- DDB_G0279655 (hypothetical protein): part of, IBA
- DDB_G0279813 (hypothetical protein): part of, IBA
- DDB_G0293386 (hypothetical protein): part of, IEA; IBA
- pho2A (protein phosphatase 2A catalytic subunit): part of, IDA PMID:10491107
- phr2AB (protein phosphatase 2A B55 regulatory subunit): part of, IDA PMID:10491107; IEA; IBA
- ppp2r4 (phosphotyrosyl phosphatase activator): part of, IBA
- pppA (protein phosphatase 2A scaffold subunit): part of, IDA PMID:10491107; IBA
- psrA (protein phosphatase 2A regulatory subunit): part of, IPI with pho2A PMID:18673380; IEA

Identifier: GO:0000159
Synonyms: PP2A complex
Parent terms: is a protein serine/threonine phosphatase complex
